Organism: Homo sapiens
Source: Probes & Drugs

Targets (5):
- BLK (BLK proto-oncogene, Src family tyrosine kinase): covalent; biochemical pActivity 6.72
- BMX (BMX non-receptor tyrosine kinase): covalent; biochemical pActivity 8.25
- BTK (Bruton tyrosine kinase): covalent; biochemical pActivity 8.15
- JAK3 (Janus kinase 3): covalent; biochemical pActivity 6.01
- MTOR (mechanistic target of rapamycin kinase): biochemical pActivity 7.23

Compound: PD135097
